Scavenger receptors (SCAV)
Drosophila melanogaster, FlyBase gene groups

Identifier: FBgg0001718
Parent terms: subgroup of Scavenger-like receptors (SCAVL)
Child terms with annotated genes: Class c scavenger receptors (SCAV-C) (4); Class b scavenger receptors (SCAV-B) (14)

Class c scavenger receptors (SCAV-C) (4):
Sr-CI Sr-CII Sr-CIII Sr-CIV

Class b scavenger receptors (SCAV-B) (14):
emp santa-maria CG10345 CG3829 Snmp2 pes crq CG31741 dsb CG7227 CG40006 ninaD Snmp1 CG2736
